# signaling receptor binding

Organism: Canis lupus familiaris
Source: Gene Ontology annotations
Aspect: molecular function
Further genes annotated only to more specific terms: 713
Evidence codes: IBA biological aspect of ancestor; IEA electronic annotation

Binding to one or more specific sites on a receptor molecule, a macromolecule that undergoes combination with a hormone, neurotransmitter, drug or intracellular messenger to initiate a change in cell function.

Genes annotated directly (4):
- FGB (fibrinogen beta chain): contributes to, IEA | enables, IEA
- NRG2 (neuregulin 2): enables, IEA; IBA
- RARRES2 (retinoic acid receptor responder 2): enables, IEA; IBA
- TIGIT (T cell immunoreceptor with Ig and ITIM domains): enables, IEA; IBA

Genes annotated directly: enables, IEA (152):
SCP2, LAMA2, AMH, PSMC5, INHA, PSPN, NPPC, FZD1, C1QL1, VWDE, WNT10B, SEMA3G, FGA, WIPI1, RND1, SMARCD3, WNT16, CTNNB1, APOE, TNFSF10, NCK1, NRG3, DNAJA3, GBA1, SLIT2,
SSTR3, GSK3A, FKBP1B, CD58, LAMA1, PTPRC, RSPO1, WNT3, A0A8I3N9P3, IFNL3, FLT3LG, IAPP, RARA, EDA, BBS1, WNT3A, ENSA, GJA1, PANX1, APOA1, HSF4, LIF, IL27, WNT8B, BAG6,
SLIT3, CD22, STAT3, MST1, EGFL8, STRAP, LAMA4, NHERF2, WNT9B, CAV1, STX1B, SERPINE1, BTNL2, LOC609557, GLA, ARRB2, PDGFRB, CLU, A0A8I3RZ11, TESPA1, CDH5, POMC, INHBA, LRRC4B, TGFB2,
ARRB1, EPHB2, GDF11, LRP6, APP, A2M, WNT11, RSPO3, NTN3, IL29L, GLMN, A0A8I3P5W8, ZDHHC17, CD2, TRAF3IP2, GABRB3, ANGPT1, ASIP, FGG, SYK, HNF4A, BDNF, NXPH1, WNT8A, TNFSF14,
WNT1, TNFSF18, WNT4, BANK1, KNG1, PEX14, MSTN, JAK2, DDX54, ABCA1, NGF, TLR4, TYROBP, REN, ITPRID2, HCST, LOC119876868, ITPRID1, WNT7A, C1QTNF2, RGMA, DMTN, TRDN, NTF3, A0A8I3MYC2,
IFNL1, WNT9A, LAMA3, APOA2, EDN1, WNT2, WNT5B, MAP3K7, RSPO2, NTF4, LGI1, WNT2B, GAS6, IZUMO1, WNT7B, RASA1, WNT5A, AGRP, TRAK1, WNT6, TRAK2, WNT10A, FN1, F2, F2R,
LBP, NRG1

Genes annotated directly: enables, IBA; IEA (50):
- A0A8I3MXP6
- A0A8I3NRG2
- A0A8I3P6P0
- A0A8I3PH63
- A0A8I3PKF2
- A0A8I3RZG6
- ANKRD13C (ankyrin repeat domain 13C)
- BEX5 (brain expressed X-linked 5)
- BTN1A1 (butyrophilin subfamily 1 member A1)
- BTN2A2
- BTNL9 (butyrophilin like 9)
- CADM1 (cell adhesion molecule 1)
- CAPRIN2 (caprin family member 2)
- CD276 (CD276 molecule)
- CNPY3 (canopy FGF signaling regulator 3)
- CRTAM (cytotoxic and regulatory T cell molecule)
- DLA-12 (MHC class I DLA-12)
- DLA-79 (MHC class Ib)
- DLA88 (MHC class I DLA-88)
- EGFL7 (EGF like domain multiple 7)
- FCN2 (ficolin 2)
- GUSB (glucuronidase beta)
- HAP1 (huntingtin associated protein 1)
- HGF (hepatocyte growth factor)
- ICOSLG (inducible T cell costimulator ligand)
- LOC100684429 (protein BEX1-like)
- LOC100688940 (protein BEX1-like)
- LOC100856021 (butyrophilin subfamily 1 member A1)
- LOC482199 (butyrophilin-like protein 10)
- LOC482200 (butyrophilin-like protein 10)
- MOG (myelin oligodendrocyte glycoprotein)
- NHERF1 (NHERF family PDZ scaffold protein 1)
- NHERF4 (NHERF family PDZ scaffold protein 4)
- NPVF (neuropeptide VF precursor)
- NXPH2 (neurexophilin 2)
- NXPH3 (neurexophilin 3)
- NXPH4 (neurexophilin 4)
- OSTN (osteocrin)
- P18466
- PDZK1 (PDZ domain containing 1)
- PIK3AP1 (phosphoinositide-3-kinase adaptor protein 1)
- PKD2 (polycystin 2, transient receptor potential cation channel)
- PLA2G1B (phospholipase A2 group IB)
- PLA2G2C (phospholipase A2 group IIC)
- PLG (plasminogen)
- SCT (secretin)
- SRPX2 (sushi repeat containing protein X-linked 2)
- THPO (thrombopoietin)
- VTCN1 (V-set domain containing T cell activation inhibitor 1)
- WIF1 (WNT inhibitory factor 1)

Genes annotated directly: enables, IBA (20):
ANGPTL2, ANGPTL6, BLK, CASK, ERMAP, FGR, FRK, HCK, HILPDA, ILK, LCK, LOC119865729, NSG1, PIK3IP1, RSPO4, SRMS, TENM2, TENM3, TENM4, YES1

Identifier: GO:0005102
Parent terms: is a protein binding
Child terms with annotated genes: G protein-coupled receptor binding (224); Notch binding (16); patched binding (5); receptor tyrosine kinase-like orphan receptor binding (1); scavenger receptor binding (2); cytokine receptor binding (203); insulin receptor binding (9); insulin-like growth factor receptor binding (6); ErbB-2 class receptor binding (2); integrin binding (101); aryl hydrocarbon receptor binding (6); benzodiazepine receptor binding (2); semaphorin receptor binding (22); receptor tyrosine kinase binding (58); acetylcholine receptor binding (6); receptor serine/threonine kinase binding (16); apolipoprotein receptor binding (4); immunoglobulin receptor binding (12); glutamate receptor binding (23); Toll-like receptor binding (8); neuropilin binding (12); RIG-I binding (2); neurexin family protein binding (12); MHC protein binding (13); T cell receptor binding (3); CD4 receptor binding (6); CD8 receptor binding (1); peroxisome proliferator activated receptor binding (6); ErbB-3 class receptor binding (2); natural killer cell lectin-like receptor binding (2); ephrin receptor binding (20); Roundabout binding (5); RAGE receptor binding (5); GABA receptor binding (9); hormone receptor binding (24); lipoprotein particle receptor binding (20); growth factor receptor binding (105); receptor-receptor interaction (1); neuroligin family protein binding (3); transferrin receptor binding (6); leptin receptor binding (2); netrin receptor binding (2)
